Organism: Homo sapiens
Source: Probes & Drugs

Targets (4):
- CHRM1 (cholinergic receptor muscarinic 1): biochemical pActivity 8.54
- CHRM2 (cholinergic receptor muscarinic 2): biochemical pActivity 8.86
- CHRM3 (cholinergic receptor muscarinic 3): biochemical pActivity 8.28
- CHRM4 (cholinergic receptor muscarinic 4): biochemical pActivity 8.77

Compound: SECOVERINE
